Organism: Homo sapiens
Source: Enrichr library Rummagene transcription factors
Set type: gene sets mined from supplementary tables of open-access papers
Resource: https://rummagene.com/

Genes (50):
- ACTR2 (actin related protein 2)
- ANXA2R (annexin A2 receptor)
- ARID2 (AT-rich interaction domain 2)
- CCDC93 (CCC complex scaffolding subunit CCDC93)
- CFAP20DC (CFAP20 domain containing)
- CIZ1 (CDKN1A interacting zinc finger protein 1)
- COG1 (component of oligomeric golgi complex 1)
- COG4 (component of oligomeric golgi complex 4)
- DNAJC30 (DnaJ heat shock protein family (Hsp40) member C30)
- DOP1B (DOP1 leucine zipper like protein B)
- EIPR1 (EARP complex and GARP complex interacting protein 1)
- FAM110D (family with sequence similarity 110 member D)
- FBXW5 (F-box and WD repeat domain containing 5)
- GET1 (guided entry of tail-anchored proteins factor 1)
- GTF2I (general transcription factor IIi)
- HGS (hepatocyte growth factor-regulated tyrosine kinase substrate)
- HOXA10 (homeobox A10)
- INCA1 (inhibitor of CDK, cyclin A1 interacting protein 1)
- IRF2BPL (interferon regulatory factor 2 binding protein like)
- KAZALD1 (Kazal type serine peptidase inhibitor domain 1)
- KDM2B (lysine demethylase 2B)
- MDK (midkine)
- MKX (mohawk homeobox)
- NOL3 (nucleolar protein 3)
- OGFOD2 (2-oxoglutarate and iron dependent oxygenase domain containing 2)
- OMG (oligodendrocyte myelin glycoprotein)
- OSM (oncostatin M)
- PAX2 (paired box 2)
- PLEKHG2 (pleckstrin homology and RhoGEF domain containing G2)
- RAB2A (RAB2A, member RAS oncogene family)
- RGL2 (ral guanine nucleotide dissociation stimulator like 2)
- RHBDD3 (rhomboid domain containing 3)
- SCFD1 (sec1 family domain containing 1)
- SEC14L2 (SEC14 like lipid binding 2)
- SERPINB7 (serpin family B member 7)
- SIX3 (SIX homeobox 3)
- SLC39A7 (solute carrier family 39 member 7)
- SND1 (staphylococcal nuclease and tudor domain containing 1)
- SPHK1 (sphingosine kinase 1)
- SPOP (speckle type BTB/POZ protein)
- STOX2 (storkhead box 2)
- TAF12 (TATA-box binding protein associated factor 12)
- TCF19 (transcription factor 19)
- TICAM1 (TIR domain containing adaptor molecule 1)
- TMEM253 (transmembrane protein 253)
- TP53I13 (tumor protein p53 inducible protein 13)
- TSPAN4 (tetraspanin 4)
- WASHC3 (WASH complex subunit 3)
- ZMYM2 (zinc finger MYM-type containing 2)
- ZNF436 (zinc finger protein 436)

Set: PMC4962915-NIHMS739693-supplement-supp tables.pdf-1-ZBTB32 ZBTB32
Study: PMC4962915
